Organism: Homo sapiens
Source: Harmonizome dataset Reactome Pathways 2024
Set type: pathway
Association: protein-pathway associations from curated pathways
Measurement: association by literature curation

Genes (155):
ASNS, ATF2, ATF3, ATF4, ATP6V0B, ATP6V0C, ATP6V0D2, ATP6V0E1, ATP6V0E2, ATP6V1A, ATP6V1B1, ATP6V1B2, ATP6V1C1, ATP6V1C2, ATP6V1D, ATP6V1E1, ATP6V1E2, ATP6V1F, ATP6V1G1, ATP6V1G2, ATP6V1G3, ATP6V1H, CASTOR1, CASTOR2, CEBPB,
CEBPG, DDIT3, DEPDC5, EIF2AK4, EIF2S1, EIF2S2, EIF2S3, FAU, FLCN, FNIP1, FNIP2, GCN1, IMPACT, ITFG2, KICS2, KPTN, LAMTOR1, LAMTOR2, LAMTOR3, LAMTOR4, LAMTOR5, MIOS, MLST8, MTOR, NPRL2,
NPRL3, RHEB, RPL10, RPL10A, RPL10L, RPL11, RPL12, RPL13, RPL13A, RPL14, RPL15, RPL17, RPL18, RPL18A, RPL19, RPL21, RPL22, RPL22L1, RPL23, RPL23A, RPL24, RPL26, RPL26L1, RPL27, RPL27A,
RPL28, RPL29, RPL3, RPL30, RPL31, RPL32, RPL34, RPL35, RPL35A, RPL36, RPL36A, RPL36AL, RPL37, RPL37A, RPL38, RPL39, RPL39L, RPL3L, RPL4, RPL41, RPL5, RPL6, RPL7, RPL7A, RPL8,
RPL9, RPLP0, RPLP1, RPLP2, RPS10, RPS11, RPS12, RPS13, RPS14, RPS15, RPS15A, RPS16, RPS17, RPS18, RPS19, RPS2, RPS20, RPS21, RPS23, RPS24, RPS25, RPS26, RPS27, RPS27A, RPS27L,
RPS28, RPS29, RPS3, RPS3A, RPS4X, RPS4Y1, RPS4Y2, RPS5, RPS6, RPS7, RPS8, RPS9, RPSA, RPTOR, RRAGA, RRAGB, RRAGC, RRAGD, SEC13, SEH1L, SESN1, SESN2, SH3BP4, SLC38A9, SZT2,
TCIRG1, TRIB3, UBA52, WDR24, WDR59

Set: Cellular response to starvation
Any process that results in a change in state or activity of a cell (in terms of movement, secretion, enzyme production, gene expression, etc.) as a result of deprivation of nourishment. (Gene Ontology, GO_0009267)
Link: https://reactome.org/PathwayBrowser/#/R-HSA-9711097
